# regulation of double-strand break repair via homologous recombination

Organism: Canis lupus familiaris
Source: Gene Ontology annotations
Aspect: biological process
Evidence codes: IBA biological aspect of ancestor; IEA electronic annotation; ISS sequence or structural similarity

Any process that modulates the frequency, rate or extent of the error-free repair of a double-strand break in DNA in which the broken DNA molecule is repaired using homologous sequences.

Genes annotated directly (4):
- TEX15 (testis expressed 15, meiosis and synapsis associated): involved in, IEA; IBA
- SHLD2 (shieldin complex subunit 2): involved in, IBA; IEA
- RAD51 (RAD51 recombinase): involved in, ISS; IEA
- ZNF365 (zinc finger protein 365): involved in, IBA; IEA

Genes annotated directly: involved in, IEA (6):
PPP4C PPP4R2 RTEL1 SETD2 SIRT6 TERF2IP

Further genes annotated to more specific terms (41):
- ABL1 (ABL proto-oncogene 1, non-receptor tyrosine kinase)
- ATM (ATM serine/threonine kinase)
- BRD8 (bromodomain containing 8)
- CGAS (cyclic GMP-AMP synthase)
- CREBBP (CREB binding protein)
- DMAP1 (DNA methyltransferase 1 associated protein 1)
- EP400 (E1A binding protein p400)
- EPC2 (enhancer of polycomb homolog 2)
- FANCB (FA complementation group B)
- FBH1 (F-box DNA helicase 1)
- FIGNL1 (fidgetin like 1)
- FIRRM (FIGNL1 interacting regulator of recombination and mitosis)
- HDGFL2 (HDGF like 2)
- HELB (DNA helicase B)
- ING3 (inhibitor of growth family member 3)
- KLHL15 (kelch like family member 15)
- MAD2L2 (mitotic arrest deficient 2 like 2)
- MAGEF1 (MAGE family member F1)
- MBTD1 (mbt domain containing 1)
- MORF4L2 (mortality factor 4 like 2)
- MRGBP (MRG domain binding protein)
- OOEP (oocyte expressed protein)
- PARP1 (poly(ADP-ribose) polymerase 1)
- PARPBP (PARP1 binding protein)
- PELI1 (pellino E3 ubiquitin protein ligase 1)
- PLK1 (polo like kinase 1)
- POLQ (DNA polymerase theta)
- PRMT1 (protein arginine methyltransferase 1)
- RADX (RPA1 related single stranded DNA binding protein, X-linked)
- RIF1 (replication timing regulatory factor 1)
- RMI2 (RecQ mediated genome instability 2)
- RUVBL1 (RuvB like AAA ATPase 1)
- RUVBL2 (RuvB like AAA ATPase 2)
- SENP3 (SUMO specific peptidase 3)
- SHLD1 (shieldin complex subunit 1)
- SKP2 (S-phase kinase associated protein 2)
- SMCHD1 (structural maintenance of chromosomes flexible hinge domain containing 1)
- TP53BP1 (tumor protein p53 binding protein 1)
- UBQLN4 (ubiquilin 4)
- VPS72 (vacuolar protein sorting 72 homolog)
- WRAP53 (WD repeat containing antisense to TP53)

Identifier: GO:0010569
Parent terms: is a regulation of DNA recombination; is a regulation of double-strand break repair
Regulates: regulates double-strand break repair via homologous recombination
Child terms with annotated genes: positive regulation of double-strand break repair via homologous recombination (21); negative regulation of double-strand break repair via homologous recombination (21)
